microRNA: mmu-miR-124-5p
Species: Mus musculus
Database: DIANA-TarBase v9

Targets supported by HITS-CLIP (1):
- Pik3ca (phosphatidylinositol-4,5-bisphosphate 3-kinase catalytic subunit alpha)
